Organism: Homo sapiens
Source: Harmonizome dataset DisGeNET Gene-Phenotype Associations
Set type: phenotype
Association: gene-phenotype associations curated from genetic association studies
Measurement: genetic association by data aggregation from genome-wide association and other genetic association studies

Genes (248):
ABCB1 ACE2 ACSL5 ACTB ADRA1B AHR ALDH2 AMACR AMH ANXA1 ANXA10 APC ATG5 ATOH1 BAG1 BCL2 BGN BHLHA15 BMI1 BMP2 BMP4 C1QBP CA1 CCL5 CCND1
CCND3 CCR5 CCR7 CD14 CD24 CD44 CD82 CD8A CDH1 CDH17 CDKN1A CDKN2A CDKN2B CDX1 CDX2 CEACAM5 CFTR CHGA CLDN18 CLDN3 CLDN7 CLU COMMD3-BMI1 CT83 CTHRC1
CTNNB1 CTSE CXCL8 CYBA CYP2C19 CYP2E1 CYP3A4 DAP DCTN6 DEFA5 DMBT1 DTL EGF EGFR ELP1 EPHB2 ERBB2 F3 FAS FASLG FBXW7 FGF1 FGF13 FGF14 FGF2
FLI1 FTL GAL GAST GDF15 GKN1 GLI3 GML GPI GRB7 GSTM1 GSTP1 GSTT1 GUCY2C HACE1 HAND1 HDAC6 HDGF HES1 HGD HLA-DQA1 HLA-DRB1 HNF4A HOXA10 HSPA1A
HSPA1B HSPA2 HSPA5 IFI27 IFIH1 IGFBP3 IL10 IL1A IL1B IL1RN IL22 IL4 IL6 ING2 IPO13 IREB2 ISX ITLN1 KCNH2 KRAS KRT20 L1CAM LEP LGALS1 LGR5
LIAT1 LLGL2 LOX LRPAP1 MAPK1 MBL2 MDM2 MET MGMT MGST1 MIF MLH1 MMP1 MMP9 MOS MPO MRPL28 MT-CO2 MT2A MUC1 MUC13 MUC17 MUC2 MUC3A MUC3B
MUC4 MUC5AC MUC6 MZF1 NECTIN1 NOD1 NOD2 NOTCH1 NQO1 NR0B2 NR2F2 NXT1 ODC1 OGG1 PACS1 PACS2 PAMR1 PCDH17 PDCD4 PDLIM7 PGC PGPEP1 PIAS3 PITX1 PLA2G10
PLK1 POTEF POU2F1 PPIG PPP1R1B PRKAA1 PSCA PSMD10 PSMD9 PTEN PTGS2 PTPN11 RAD51 RARG RASSF1 RB1 REG4 RIOX2 RNF180 RUNX3 S100A8 SAT2 SATB1 SATB2 SERPINB5
SI SKP2 SLC12A9 SLC19A3 SLC22A1 SLFN5 SMOX SNRPN SOX2 SOX9 SPART SPP1 ST6GALNAC1 SUB1 TBC1D9 TERT TFF2 TFF3 TFRC TGFBR2 THBS1 TICAM2 TIMP1 TIMP2 TIMP3
TLR1 TLR2 TLR4 TMED7 TMED7-TICAM2 TNF TP53 TP53AIP1 TPT1 TRAF1 TRAT1 TYMS UFM1 VEGFA VIL1 WDHD1 XBP1 XPR1 XRCC1 ZBTB20 ZIK1 ZMYM2 ZNRD2

Set: Intestinal Metaplasia
Link: https://www.disgenet.org/browser/0/1/0/C0334037
